Pathway: phosphatidylethanolamine biosynthesis III
Species: Homo sapiens
Database: Biocyc, Enrichment Map gene sets
Identifier: PWY-6273

Genes (1):
PTDSS2
